Organism: Homo sapiens
Source: miEAA, NPInter mature

microRNAs (5):
- hsa-miR-185-3p
- hsa-miR-331-3p
- hsa-miR-330-3p
- hsa-miR-214-5p
- hsa-miR-326

microRNA set: PRPF40B
